# Celf4

Organism: Mus musculus
Source: miEAA, miRTarBase mature

microRNAs (2):
mmu-miR-24-3p mmu-miR-136-5p
